Carcinoma in situ of endometrium
Homo sapiens, DisGeNET, all sources

UMLS: C0346191
Class: Neoplastic Process

Score 0.3 or more (18):
- ATR (ATR checkpoint kinase)
- CTNNB1 (catenin beta 1)
- CUX1 (cut like homeobox 1)
- EGFR (epidermal growth factor receptor)
- FGFR2 (fibroblast growth factor receptor 2)
- MSH6 (mutS homolog 6)
- MAX (MYC associated transcriptional regulator X)
- MLH1 (mutL homolog 1)
- MSH2 (mutS homolog 2)
- PIK3R2 (phosphoinositide-3-kinase regulatory subunit 2)
- PMS1 (PMS1 homolog 1, mismatch repair system component)
- PMS2 (PMS1 homolog 2, mismatch repair system component)
- POLE (DNA polymerase epsilon, catalytic subunit)
- PTEN (phosphatase and tensin homolog)
- RAD21 (RAD21 cohesin complex component)
- AXIN1 (axin 1)
- SPOP (speckle type BTB/POZ protein)
- FBXW7 (F-box and WD repeat domain containing 7)
